Organism: Homo sapiens
Source: DisGeNET, all sources
Class: Neoplastic Process

Score below 0.1, mostly text-mined (9):
- EGFR (epidermal growth factor receptor)
- APOA1 (apolipoprotein A1)
- CCND1 (cyclin D1)
- DEFB1 (defensin beta 1)
- DEFB4A (defensin beta 4A)
- KRAS (KRas proto-oncogene, GTPase)
- TGFA (transforming growth factor alpha)
- MIR378A (microRNA 378a)
- DEFB4B (defensin beta 4B)

Disease: Polyp of vocal cord
UMLS: C0042929
